Medullary Neoplasms
Homo sapiens, DisGeNET, all sources

UMLS: C0751887
Class: Neoplastic Process

Score 0.3 or more (4):
- CDK4 (cyclin dependent kinase 4)
- CDK6 (cyclin dependent kinase 6)
- CDKN2A (cyclin dependent kinase inhibitor 2A)
- PPM1D (protein phosphatase, Mg2+/Mn2+ dependent 1D)

Score below 0.1, mostly text-mined (4):
ADM, SMAD4, DLK1, MIR96
